Organism: Canis lupus familiaris
Source: Gene Ontology annotations
Aspect: biological process
Evidence codes: IEA electronic annotation

Genes annotated directly (2):
- KCNK3 (potassium two pore domain channel subfamily K member 3): involved in, IEA
- KCNK9 (potassium two pore domain channel subfamily K member 9): involved in, IEA

GO term: regulation of action potential firing rate
Any process that regulates the frequency of action potentials in a spike train.
Identifier: GO:0099605
Parent terms: is a regulation of action potential
